apoptotic cell death pathway
Rattus norvegicus, Rat Genome Database Pathway Ontology annotations

Apoptosis is a programmed cell death pathway that is characterized by particular morphological features such as membrane blebbing and DNA fragmentation. It can be intrinsic or extrinsic and involves the activation of caspases.

Identifier: PW:0000009
Parent terms: is a programmed cell death pathway
Child terms with annotated genes: intrinsic apoptotic pathway (30); extrinsic apoptotic pathway (88)
Evidence codes: IEA electronic annotation; IMP mutant phenotype; ISS sequence or structural similarity

Genes annotated directly (4):
- Casp3 (caspase 3): IMP PMID:10646526; IEA from KEGG
- Snca (synuclein alpha): IMP PMID:16837598
- Mfn2 (mitofusin 2): IMP PMID:26485208
- Smn1 (survival of motor neuron 1, telomeric): ISS PMID:11303798

Genes annotated directly: IEA from KEGG (81):
Il3 Il1a Ppp3ca Aifm1 Akt3 Il1b Casp12 LOC120102456 Capn2 Xiap Prkar2a Ppp3cc Chp1 Bid Birc3 Akt2 Ppp3cb Tradd Chuk Casp8 Pik3r1 Casp7 Tnfrsf10b Faslg Pik3r5
Pik3r2 Ikbkb Chp1l1 Prkaca Dffa Apaf1 Endog Casp9 Nfkb1 Rela Bax Cycs Irak2 Atm Il1r1 Ikbkg Prkacb Tnf Tnfrsf1a Fas Prkar1a Ntrk1 Ngf Tp53 Ripk1
Il1rap Tnfsf10 Irak1 Pik3r3 Nfkbia Bcl2l1 Cflar Dffb Myd88 Traf2 Chp2 Csf2rb Irak4 Akt1 Bcl2 Pik3cb Prkar2b Map3k14 Birc2 Ppp3r1 Il3ra Irak3 Ppp3r2 Capn1 Cyct
Bad Pik3cd Prkx Casp6 Pik3ca Fadd

Further genes annotated to more specific terms (77):
Adam17, Bag4, Bak1, Bax_v1, Bax_v2, Bbc3, Bcl2a1, Bcl2l10, Bcl2l11, Bcl2l2, Bik, Bmf, Bnip1, Bnip3, Bnip3l, Bok, Btk, Cav1, Cltc, Cyld, Dap3, Ezr, Faim2, Hrk, Htra2,
Itch, Madd, Map2k3, Map2k4, Map2k6, Map2k7, Map3k1, Map3k3, Map3k5, Map3k7, Map4k2, Map4k3, Map4k4, Map4k5, Mapk1, Mapk10, Mapk11, Mapk14, Mapk3, Mapk8, Mapk9, Mcl1, Nrk, Nsmaf, Pdpk1,
Pmaip1, Prkci, Prkcz, Rack1, Rbck1, Rfc1, Rffl, Rnf11, Rnf31, Sharpin, Smpd1, Smpd2, Sqstm1, Src, Stat1, Syk, Tab1, Tab2, Tab3, Tax1bp1, Tnfaip3, Tnfrsf1b, Tnfrsf22, Tnik, Traf1,
Traf5, Txn1
